GO term: regulatory T cell differentiation
Species: Bos taurus
Database: Gene Ontology annotations
Description: The process in which a relatively unspecialized T cell acquires specialized features of a regulatory T cell. Regulatory T cells control or suppress immune responses through a variety of mechanisms and subsets include the CD4+CD25+ cell type as well as certain CD8+ cell types.
Identifier: GO:0045066
Synonyms: regulatory T lymphocyte differentiation; regulatory T-cell differentiation; regulatory T-lymphocyte differentiation; suppressor T cell differentiation; suppressor T lymphocyte differentiation; suppressor T-cell differentiation
Parent terms: is a T cell differentiation
Aspect: biological process
Evidence codes: IEA electronic annotation

Genes annotated directly: involved in, IEA (4):
- CD28 (CD28 molecule)
- FOXP3 (forkhead box P3)
- TGFB1 (transforming growth factor beta 1)
- ZBTB46 (zinc finger and BTB domain containing 46)
